Organism: Homo sapiens
Source: miEAA, miRPathDB GO Biological process mature

microRNAs (3):
hsa-miR-1-3p hsa-miR-186-5p hsa-miR-206

microRNA set: VEGF-activated neuropilin signaling pathway
